GO term: negative regulation of Ras protein signal transduction
Species: Macaca mulatta
Database: Gene Ontology annotations
Description: Any process that stops, prevents, or reduces the frequency, rate or extent of Ras protein signal transduction.
Identifier: GO:0046580
Synonyms: down regulation of Ras protein signal transduction; down-regulation of Ras protein signal transduction; downregulation of Ras protein signal transduction
Parent terms: is a regulation of Ras protein signal transduction; is a negative regulation of small GTPase mediated signal transduction
Regulates: negatively regulates Ras protein signal transduction
Aspect: biological process
Evidence codes: IBA biological aspect of ancestor; IEA electronic annotation; ISS sequence or structural similarity

Genes annotated directly (3):
- FBP1 (fructose-bisphosphatase 1): involved in, IEA; ISS
- LZTR1 (leucine zipper like post translational regulator 1): involved in, IEA; IBA
- STAMBP (STAM binding protein): involved in, IEA; IBA

Genes annotated directly: involved in, IEA (13):
- RASA4B (RAS p21 protein activator 4B)
- RASA3 (RAS p21 protein activator 3)
- SYNGAP1 (synaptic Ras GTPase activating protein 1)
- NUP62 (nucleoporin 62)
- MAPKAP1 (MAPK associated protein 1)
- RASAL3 (RAS protein activator like 3)
- RASA2 (RAS p21 protein activator 2)
- RASAL1 (RAS protein activator like 1)
- WNT4 (Wnt family member 4)
- TGFB2 (transforming growth factor beta 2)
- DAB2IP (DAB2 interacting protein)
- MFN2 (mitofusin 2)
- EPHB2 (EPH receptor B2)

Genes annotated directly: involved in, IBA (4):
SPRY3, SPRY1, SPRY4, SPRY2
